PMC7616986-EMS181817-supplement-Supplemenatry_tables.pdf-553-REXO4_REXO4
Homo sapiens, Harmonizome dataset Rummagene Transcription Factor Associations 2026

Study: PMC7616986
Set type: transcription factor
Association: gene-transcription factor associations from automated text-mining of biomedical literature
Measurement: association by text-mining

Genes (31):
ASF1A ATP5MC2 AURKA BRD7 CCNC DDX55 DNAJA2 ERAL1 EXOSC2 F12 GHITM GINS1 GTF2H3 KIF23 KRR1 NANS NDUFAF6 NOC2L NT5DC2 NUP35 PIGF POP4 PRPF38B QDPR RABGGTB
SMARCD2 TIMM17B TPGS2 UMPS VDAC1 YEATS4
